Organism: Homo sapiens
Source: Gene Ontology annotations
Aspect: biological process
Evidence codes: ISS sequence or structural similarity

Genes annotated directly (1):
- WBP2NL (WBP2 N-terminal like): involved in, ISS PMID:17289678

Further genes annotated to more specific terms (1):
TNP1

GO term: male pronucleus assembly
The conversion at fertilization of the inactive sperm nucleus into a male pronucleus with its chromosomes processed for the first zygotic division.
Identifier: GO:0035039
Parent terms: is a nucleus organization; is a organelle assembly; part of single fertilization
Child terms with annotated genes: sperm DNA decondensation (1)
